# Lung_Patnaik10_12genes

Organism: Homo sapiens
Source: GeneSigDB
Tissue: Lung
Study organism: Human
Platform: miRNA Array
Source paper: PMID 20028859, TableS31

Table S3. Correlation between determinations of RNA expression by microarray and RT PCR

Genes (6):
MIR103A1, MIR30A, MIR200B, MIR623, MIR106A, MIR21
